# mitochondrial RNA modification

Organism: Macaca mulatta
Source: Gene Ontology annotations
Aspect: biological process
Evidence codes: IBA biological aspect of ancestor; IEA electronic annotation

Any RNA modification that takes place in mitochondrion.

Genes annotated directly (3):
- RPUSD4 (RNA pseudouridine synthase D4): involved in, IEA
- FASTKD2 (FAST kinase domains 2): involved in, IEA
- LOC718712: involved in, IBA; IEA

Further genes annotated to more specific terms (9):
TRMT10C, MTO1, TRIT1, TRMT5, HSD17B10, CDK5RAP1, TRUB2, GTPBP3, TRMU

Identifier: GO:1900864
Parent terms: is a mitochondrial RNA metabolic process; is a RNA modification
Child terms with annotated genes: mitochondrial tRNA modification (10)
